microRNA set: NONHSAG016301
Species: Homo sapiens
Database: miEAA, NPInter mature

microRNAs (3):
- hsa-miR-155-3p
- hsa-miR-495-3p
- hsa-miR-5688
